Organism: Mus musculus
Source: miEAA, miRBase Cluster precursor

microRNAs (3):
- mmu-mir-6907
- mmu-mir-6410
- mmu-mir-6908

microRNA set: chr10 78408475 78445157
